Organism: Homo sapiens
Source: Harmonizome dataset MiRTarBase microRNA Targets
Set type: microRNA
Association: target gene-microRNA associations from low-throughput or high-throughput microRNA targeting studies
Measurement: association by data aggregation

Genes (76):
- MT-ND4 (mitochondrially encoded NADH dehydrogenase 4)
- USP2 (ubiquitin specific peptidase 2)
- SP1 (Sp1 transcription factor)
- GPS1 (G protein pathway suppressor 1)
- HMGA2 (high mobility group AT-hook 2)
- MEF2D (myocyte enhancer factor 2D)
- COPS8 (COP9 signalosome subunit 8)
- PRDM1 (PR/SET domain 1)
- RABEP1 (rabaptin, RAB GTPase binding effector protein 1)
- NUDT4 (nudix hydrolase 4)
- NARS1 (asparaginyl-tRNA synthetase 1)
- CNOT8 (CCR4-NOT transcription complex subunit 8)
- NKX2-1 (NK2 homeobox 1)
- ROR2 (ROR family WNT receptor 2)
- KLK10 (kallikrein related peptidase 10)
- LARP1 (La ribonucleoprotein 1, translational regulator)
- GTF2E1 (general transcription factor IIE subunit 1)
- TAB2 (TGF-beta activated kinase 1 (MAP3K7) binding protein 2)
- CDKN1A (cyclin dependent kinase inhibitor 1A)
- GLUL (glutamate-ammonia ligase)
- HNRNPA2B1 (heterogeneous nuclear ribonucleoprotein A2/B1)
- YWHAQ (tyrosine 3-monooxygenase/tryptophan 5-monooxygenase activation protein theta)
- BCOR (BCL6 corepressor)
- HNRNPUL1 (heterogeneous nuclear ribonucleoprotein U like 1)
- DYNC1LI2 (dynein cytoplasmic 1 light intermediate chain 2)
- CCNG1 (cyclin G1)
- ZC3H18 (zinc finger CCCH-type containing 18)
- SPTBN5 (spectrin beta, non-erythrocytic 5)
- CCNB2 (cyclin B2)
- MYC (MYC proto-oncogene, bHLH transcription factor)
- MTSS2 (MTSS I-BAR domain containing 2)
- SLC5A5 (solute carrier family 5 member 5)
- TSPAN3 (tetraspanin 3)
- UBAP2 (ubiquitin associated protein 2)
- ATXN2L (ataxin 2 like)
- IL13 (interleukin 13)
- GBF1 (golgi brefeldin A resistant guanine nucleotide exchange factor 1)
- ATR (ATR checkpoint kinase)
- EDA (ectodysplasin A)
- YARS2 (tyrosyl-tRNA synthetase 2)
- SMARCC1 (SWI/SNF related BAF chromatin remodeling complex subunit C1)
- ELOA (elongin A)
- SART3 (spliceosome associated factor 3, U4/U6 recycling protein)
- LRIG3 (leucine rich repeats and immunoglobulin like domains 3)
- ALDH7A1 (aldehyde dehydrogenase 7 family member A1)
- CAPRIN2 (caprin family member 2)
- THOC5 (THO complex subunit 5)
- USP45 (ubiquitin specific peptidase 45)
- IGF2BP1 (insulin like growth factor 2 mRNA binding protein 1)
- ZNF280B (zinc finger protein 280B)
- ANP32CP (acidic nuclear phosphoprotein 32 family member C, pseudogene)
- MT-ND5 (mitochondrially encoded NADH dehydrogenase 5)
- MPL (MPL proto-oncogene, thrombopoietin receptor)
- SF3A1 (splicing factor 3a subunit 1)
- ATP2A2 (ATPase sarcoplasmic/endoplasmic reticulum Ca2+ transporting 2)
- SLC25A12 (solute carrier family 25 member 12)
- CNEP1R1 (CTD nuclear envelope phosphatase 1 regulatory subunit 1)
- SLC33A1 (solute carrier family 33 member 1)
- MSL3 (MSL complex subunit 3)
- ASTE1 (asteroid structure-specific endonuclease 1)
- ARL6IP1 (ARL6 interacting reticulophagy regulator 1)
- CEP170B (centrosomal protein 170B)
- COPS6 (COP9 signalosome subunit 6)
- EIF3C (eukaryotic translation initiation factor 3 subunit C)
- ASCC3 (activating signal cointegrator 1 complex subunit 3)
- BAZ1B (bromodomain adjacent to zinc finger domain 1B)
- ATP5F1B (ATP synthase F1 subunit beta)
- UBAP2L (ubiquitin associated protein 2 like)
- SNRPC (small nuclear ribonucleoprotein polypeptide C)
- CCND1 (cyclin D1)
- CYP19A1 (cytochrome P450 family 19 subfamily A member 1)
- TG (thyroglobulin)
- ATL1 (atlastin GTPase 1)
- KLK6 (kallikrein related peptidase 6)
- ARMC8 (armadillo repeat containing 8)
- ARID3B (AT-rich interaction domain 3B)

Gene set: hsa-let-7f-5p
Link: http://mirtarbase.mbc.nctu.edu.tw/php/detail.php?mirtid=MIRT006407
